REST_K562_hg19_2 (part 1 of 3)
Homo sapiens, Harmonizome dataset ENCODE Transcription Factor Binding Site Profiles

Set type: transcription factor binding site profile
Association: gene-transcription factor binding site profile associations by binding of transcription factor near transcription start site of gene in cell line
Measurement: transcription factor DNA-binding by ChIP-seq

Genes (7102):
CDK5RAP1, DCPH1, PREPL, GPIHBP1, LEPR, ECPAS, CRYL1, NUMA1, EPB42, LIG3, RPRML, VAPB, TIGD6, BORCS8-MEF2B, TSC22D4, GLRA1, PPP2R1B, HDAC1, ANKRD16, THAP9, ARVCF, NTRK1, TPSG1, LRP6, EEFSEC,
GABRG2, ANAPC1, TRAM1, HJURP, SSH1, ZNF205, C14orf119, ARPC1B, GTF2E2, LOC728613, FOXO3, AP3S1, TBL1XR1, URM1, BCL10, DYRK1A, G3BP1, BACC1, EFHB, DDX31, ZBED8L, LATS1, RBM14, XIST, BRAP,
ARHGAP4, QSOX2, LRRC8B, MTBP, ARFGEF2, BSX, PPP6R1, PIGQ, ABITRAM, SEH1L, EXOSC10, PSMD12, L1CAM, PLBD2, HNRNPUL2-BSCL2, UQCRQ, RRN3, GARS1, TPD52L2, DNAJC27, CAPNS1, SOCS5, VRK1, PMS2P1, ZNF500,
SGO2, TCAF1, TRMT61A, SDF2, STAG3L4, GGT7, NARF, ABHD18, KBTBD2, MRPL35, HOXB4, PPP2CB, SNORD75, ZNFX1, GFOD1, TUT4, ERICH1, PREP, ANKRD11, KLF10, METTL4, OAT, SCAF1, ZNF23, FAM89B,
NFATC2, CEBPE, ZSCAN29, CNPPD1, CPNE2, WASF2, KCTD18, FOXH1, KLHDC8B, SLX4IP, SYAP1, CWC22, SLC71A1, OSR2, UBE2B, QKI, ELAC1, SLC7A6, DHX29, UROD, GPSM2, MRPL27, RFC2, TBCA, TMEM167B,
MAPK8IP2, STIM1, DNAJB11, LOC100506469, LSM11, MBD6, PPIL3, RCC1, SETX, H4C4, ADGRE2, RPL6, TGFB1, RBBP6, PURA, NAT8B, SNORD74, PBLD, GP6, COG1, SREBF2, ERVK13-1, INO80C, SLC6A9, MORF4L2,
POLG2, SCML2, ALG13, SNORD68, MYCL, LY6K, TDRKH, GRID1, CALCOCO2, ITGA2B, TMEM68, SNORD46, GPATCH2L, SLC16A1, LMNA, QRFP, H3C1, PAPOLA, ZCCHC17, NFX1, BARHL1, KIF2C, CTNNAL1, BAIAP2L1, SUMO2,
KLHL2, PCDHGA1, OPTC, RNU4ATAC, ABO, ARL4C, DHRS13, MOB1B, VPS9D1, ANO8, IL40, AEN, FAF2, DAPK3, CD63, CDK1, MED15, DERL1, KHDRBS1, ZNF843, MYH16, SPRED1, RABEPK, SZT2, INHA,
ZNF622, PPME1, YY1AP1, FHL3, MRPL48, NUDT4B, CNRIP1, COX4I1, PFDN2, SYCP2L, LSS, PRC1, LOC100288069, PIP4K2A, TAF1D, UBXN7, SACK1A, ABHD3, KLHL21, CCDC12, CCT5, PTDSS2, ZBTB24, TRAF6, SPEN,
ZNF784, ART4, BCL2L2-PABPN1, TTC41P, ALG1, ST7-AS1, PDHX, ZNF385A, ACBD5, NPAT, SNORD55, CCNYL1, H1-4, KIF15, DPYSL2, CEP170, DDIAS, SRSF1, GPR35, ZNF76, RHOT2, PTPMT1, ABHD14A-ACY1, MIR659, UFD1,
TYMSOS, RAB31, PPP1R37, JAK2, BAGE4, ATP6V0B, EEIG2, NSUN5, DRD3, GSPT1, CUL2, H2BC12, MAP2K1, FAM24B, KRABD5, P2RX5-TAX1BP3, CD164, HEXA-AS1, TRPV1, ACSF3, NOP56, FAHD1, RESF1, SSR4P1, SLC35B2,
AURKAIP1, STRADB, MRPL21, CLCC1, LCORL, RBM34, ADCK5, MEIOB, RAB11FIP4, BECN1, TBK1, RRN3P3, MAZ, MIR3913-2, CD68, DUS2, GINM1, LOC100129917, RANBP10, CWC25, RAB3C, RPL14, PPOX, PIAS1, SLC30A9,
RALA, NDUFAF1, COX18, FLJ36777, MAP3K4, ZNF746, SPG11, FASN, CYB5R5, SLBP, CRLS1, PPP4R1L, H2BC17, CDK6, EFEMP2, EFHC1, SRRT, NDUFS6, BRD9, LRG1, CHCHD5, GFAP, ATPSCKMT, NPAS4, TRNAU1AP,
ZNF442, SEC22C, IST1, MRPS14, ZNF143, MAPK6, MAP3K1, POLDIP3, CHCHD4, PANX1, AIF1L, ATCAY, ARHGEF11, TM9SF2, CDHR2, ABHD11, MGC72080, UTP25, MAPKAPK3, MIR425, ARRB1, LOC344967, COL6A1, KIAA0586, PIGC,
AFF1, FAN1, UMPS, PHIP, MIR516B2, DPH6, TFRC, SLC7A6OS, NHSL3, RNF123, IL4I1, CIAO2B, H1-3, FAM149B1, MIR4530, HYMAI, FANCD2, PNRC2, EXD1, RAB11FIP5, EPHB4, HIP1R, VKORC1, PI4KB, PACRGL,
C3orf18, EXOG, MRPL12, ISCA2, ATP5IF1, TMEM87A, CHKB, IQCC, NRDC, MAP3K14, OSBPL6, STX10, PFKP, FAM120A, FBXO21, NPPB, SFXN4, FOXM1, RPL7A, MIR760, ADCYAP1, NEK7, CCDC124, COPA, SPNS1,
ERLIN2, ANAPC7, FAM133B, MYNN, SLC25A36, NOB1, LNX1, SLC35B3, SETD6, CEP63, QDPR, GTPBP3, TIMM9, LOC100505549, MRPL54, MEMO1, BBLN, LMF2, KLHL8, CYP27C1, RABEP1, PNISR, TSEN54, TIGD3, PIGP,
CREG2, RECQL5, HDAC7, GFOD2, ZSCAN9, USP5, EPC1, DPP10, ZSCAN12, MIR589, SFXN1, COL1A2, ZNF253, CYP3A5, CNOT8, EIF4E2, H4C12, SUPT4H1, OXA1L, PIGH, USP3, WT1-AS, CEP68, ABHD5, SOAT1,
PARL, MYO18A, ADNP, NOP10, MYO9B, RAB21, PTMS, TLE6, METAP1D, ATAD5, HSP90B1, MIR320A, CREB3L1, CHP1, MIR4741, SNHG32, FIRRM, CCDC57, WDR53, ADH5, UNC50, CA10, PRDX1, CHCHD2, SAV1,
C14orf93, JARID2, DTWD2, GTF3C1, OR5B21, ETF1, ZNF562, TOR3A, RBX1, TOPORS, VCP, ZBTB37, LGALS8-AS1, ATR, FMC1, SNORD58B, HNRNPU, GFER, ANXA5, MIR1207, SIX6, RAD23A, DEPDC4, KLF1, MRPL1,
BCL2L12, PSCA, SNORA64, PUS7, ATP5F1A, TEC, TNIK, ZNF747, RNF2, HEMGN, MIR4523, U2SURP, MIR1224, FAM120C, POLD4, MRPL40, PRKAR2B, NKAPD1, TNS2, MRGBP, PPP1CB, GK, NKRF, PGRMC1, COX5A,
ZNF202, FOSL1, SPMIP3, PLLP, NEUROD4, THOC6, IMMP1L, TRIM68, FNTA, MIR4674, TNR, KLC4, HAUS8, DUSP11, PTGR2, TPH2, HNF1A, RPL32, PSMB7, ARFIP2, MYO7A, PATL1, CDH22, CLCN2, CBX4,
NXF1, AASDH, ZNF410, TBC1D30, DDX5, AGTRAP, RBM33, XKR9, LSR, ZNF718, PDF, SH3GL1, PTMA, IKBKG, MIR1257, MEX3B, SIRT1, PTPRO, CLPX, SYNJ2, MGME1, DOK1, DYRK1B, GUCY2EP, GOLGA7B,
SLC25A37, NVL, GLTPD2, FUBP1, TDRD10, TMEM106B, GOT2, ZSWIM1, AKR1E2, PLXNB3, NCBP2, PATL2, ZNF639, SPIRE2, SEMA4C, CCNT1, CDNF, CBL, ETV6, ZFC3H1, ZNF33B, HDAC10, TNIP2, ZNF8, PIGL,
GINS3, LOC647323, ACER2, HOMEZ, TPM4, GSTCD, ARL4A, C5orf22, RPL36AL, GLMN, NIPA1, MOCOS, SLC25A21, ESAM, TMCO6, PMF1, HDIP1, SLC66A3, DNAJC1, CKMT2, ATP23, MCL1, SEMA6B, CCDC28B, SNRNP40,
SRSF6, SLCO4A1, RNF7, LOC100268168, GP1BB, PKP1, MIR451A, GLRA2, CFAP276, ARF4, ZNF12, PGK1, ATG4D, MIR3678, LINC00485, FMO5, UBA2, CSF1, ZNF292, KLHL12, MCEE, VPS37A, ALG10, LPCAT3, LOC100134368,
YARS2, ELOVL5, ZC3H15, TRIB3, GOSR1, PLXNB2, SMIM3, CRADD, RTN4R, BRAT1, H2AZ2, B4GALT3, CD2BP2, ALDH1A2, ZNHIT6, EIF2D, UBP1, RPL30, AGK, COMMD3, RPS5, ODC1, AHCTF1, SCRT1, PIGW,
ZNF547, MGAT1, MIR130B, MEF2A, SARM1, ERCC6L2, PRR14, HSPE1-MOB4, ROM1, RPS15, ST3GAL4, TMEM201, ACTL6B, IKZF4, HIRIP3, STRIP2, PTPRCAP, MDM4, UBE2F, HES4, SYT6, C1orf116, KEAP1, DSCC1, OAZ3,
CSKMT, SNRPB, BAGE2, SNORA70, H3P6, SLC9A7P1, CTSD, PPP1R12C, SLC17A6, FASTKD1, NUDT19, PTRH2, GFI1B, SRP54, BORCS7, G3BP2, KIAA1549, NUCB2, LCLAT1, SLC2A4, PARD6A, SEPHS2, ODR4, ORMDL3, MSH6,
HYCC1, TCIRG1, LYL1, GPR148, EMC7, RNF103, RNF146, RDX, MTMR12, CD151, RNF41, MIR139, KRR1, AUH, SLC18B1, NPRL3, PRKAA1, IMMT, EPOR, ARL15, CENPW, SMG8, NUTF2, OGFOD3, ACOT9,
DENR, MEX3C, RPAP3, C19orf25, COP1, MIR4515, GLA, BBC3, MAP2K7, ZFYVE1, MIR301B, RAB13, SLITRK1, OR1E1, BBS4, ATP1B3, LOC100128076, CIAO3, ZNF252P, JPT1, HMGA1, PSMA4, GALNT4, B4GALT7, BRIP1,
SST, RPS15A, APMAP, SLC1A5, CPNE1, NUDT9, MYO18B, KDM1B, STK11IP, XPO5, CNKSR1, METAP1, RPAIN, H2BC5, MIR184, PIERCE1, TGIF2-RAB5IF, SNX17, ZNF665, MRPS10, LUC7L2, TRAPPC11, DDOST, SPHK1, EDEM1,
CCDC88C, CCRL2, AVPI1, DBF4B, KLHL15, FKBP10, POLE4, FUBP3, STAG2, HEATR1, CHKA, ZNF428, MRPL57, RAD1, HDLBP, GYG1, CLASP1, LIPC, CYCS, FBXO28, SPAST, BRCA2, ADPGK, TLNRD1, CBFB,
PIM3, AKR7A2, CCNH, BAZ2A, SMIM20, MTHFS, MIR3143, IL17F, ROBO3, ZFX, CNN1, EHMT1, AP4M1, TOMM5, DNTTIP1, ABR, ACHE, PGR, TRIM56, TIGD7, NR2C2, BCL2L11, INPP5F, UBE2D2, PTBP3,
DNAH1, DDI1, RPS2, UPP1, TNPO3, TMEM62, SPRY4, RPL11, RPL5, IGF2BP1, HMX3, NES, VILL, SLC25A33, DYNC1LI1, SNORD48, POC1B, PPP1R9B, DZANK1, FBXO30, ITPR1, MIR17HG, ATG2A, VAT1, SUMF2,
ZNF589, F2RL3, SH2B2, AACS, SARS1, EXO1, CDK10, OSER1, NLN, NUDT5, IDE, GAD2, ZNF197, HMGB2, ALMS1, SDHD, COMTD1, ZSWIM8, MFGE8, EML2, GCN1, SAP30, WDR55, SNORD88B, TRMT11,
SNHG5, JUND, SPG7, ZNF155, FAM161B, SH3GLB1, ZBTB47, HNRNPH1, CLRN1-AS1, WDFY3, TMEM185B, ILF3, NCAPD2, ASL, QSER1, ZNF35, ZFP30, SKIL, RARS2, MCM2, SCARF1, TTBK2, ZNF276, TAGLN2, NT5C3A,
LRSAM1, WT1, FAM168B, LOC100288842, ASB3, BUD13, AIFM1, CISH, CARD9, SLC35F4, NUP37, CTNND1, RNF217-AS1, TMEM129, TRA2A, TMEM209, RPL36A, KCTD11, TRIM37, SEPTIN2, ZNF766, FOXL2, HNRNPH3, PRR11, SNORD1C,
GATD3, DUT, LACTB2, WBP2, CSPP1, PRRT2, ADO, YES1, LAMTOR2, P4HA2, CDIPT, ST3GAL2, TCP11L1, SLC66A1, E2F3, CEP57, ATP2A2, LOC100289361, UGDH, YEATS4, NELFB, RER1, SGSM2, NDC1, CNOT11,
DNMT1, IGFLR1, TATDN3, FADS3, RUVBL1, FLJ42351, MTFR1, AK3, EXOSC6, TGFBRAP1, RHBDD3, DHX15, SNORD110, ZMYM1, TMEM268, PPWD1, PENK, KIAA1191, ZNF628, ASAH2B, HTR1A, RNF32, ACP5, THYN1, TEDC2,
C17orf75, FASTK, PTGFRN, WDR81, GYPC, HCFC1, UBXN10, KCNK12, ATP6V0E2, SNORA16A, ANTKMT, C2CD5, SETD2, DOHH, WNT5B, CTNNA1, PRDM7, RANBP2, HNRNPR, LOC100289511, RP9, NME1-NME2, DUSP1, RBM25, PTTG1IP,
RIOX1, CDC27, RNF181, TBC1D22B, VPS18, HMGXB4, HAGH, RALBP1, NDUFV2, GRB2, MUCL3, FCHO2, FAM86C1P, TMEM161A, SNORD58A, ZNF518B, TAF1A, LRTOMT, TIPRL, PANK3, ATP2C1, RASA1, LOC100129046, ZC3H12C, LPXN,
AGO2, COMMD10, RPS13, IL15RA, EEF2, EXOSC3, HOOK3, SLC26A8, MRPS18A, TRAPPC8, ACIN1, FAM86DP, DNAJB12, SYCN, KRT86, APBB3, ZNF574, TNFRSF14, ETV3, ELL2, TRIM59, MON2, ZNF517, KIF9, SNORD24,
APBA3, PYM1, ALG5, XPO6, HNRNPA1, TUBB3, CAMLG, STXBP5L, C1orf216, TBC1D10B, MRTO4, NR2C1, RB1, PAIP2, RRP1, CENPBD1P, MIR4468, DYNLL2, LUC7L3, OST4, BTBD2, CHAF1B, DHX33, GAB2, ZNF451,
HSPG2, GRK6, PMEL, MIR3618, SRR, CLCF1, RAB8A, TAX1BP1, BTG1, STXBP5, GULP1, HDAC3, ALDOA, THEM6, RMI1, ING5, EXOSC9, INKA2, PKP3, RNF139, PCNX4, RNPS1, CEP57L1, HELQ, CCT7,
DPY30, HERC2P2, HOXB7, MIR933, KLF11, SNORD59A, TSSK6, ZNF655, VPS28, SH2D2A, PPAT, DISP3, SMC4, SUCLG2, ZNF236, RTL8C, PITX3, RIOK3, DSTYK, DEF8, TMEM69, KMT5B, BAMBI, RCC2, RPL15,
DYNLT2, PGAM2, NSFL1C, KANSL3, PCF11, NOP2, CNKSR3, MASTL, ATP2B4, GGA3, MEIG1, GALNT5, USP49, RPS27, TMUB2, BATF2, SNX30, SCRIB, XIRP1, ERCC8, ERCC1, FSTL4, CFAP97, HOXD11, TAF10,
DNAAF6, ZNF649, CAPRIN1, CARM1, ABCC5, ZDHHC6, TEX22, ITGB3BP, OGG1, SPHK2, CREBZF, TMEM245, TAOK3, ELF4, GAL, TMEM60, GLRX2, HNRNPLL, ENDOG, MIF4GD, PRR19, SLC11A2, SOD2, CNOT2, TCFL5,
NCAPG2, IPPK, E2F8, STC2, HADHB, TSPOAP1, GEMIN5, KCNC2, ODAD4, PCSK2, MIR3652, UBE2D4, GEMIN8P4, ANKZF1, EIF2AK4, LOC100506585, SNX16, TIMM44, DAP3, MIR636, CCDC7, SNHG20, DKK3, HCG18, ERCC6,
SHOX2, MED11, UBQLN4, GTF2H1, PHF10, NFE2L2, DCAF17, RPL13A, ICE2, HAUS4, BRSK2, AKIRIN2, PLEKHB2, RIPOR3, KLHL42, FADD, CALM2, ZC3HAV1, TBKBP1, DHX9, KGD4, TAF1, FRAT2, TMPPE, CEP76,
B3GALT4, PTER, CDC123, PALB2, H2AC25, SUV39H1, CIMIP6, SMG6, MYLIP, COPZ2, ENTPD5, PRKAR1B, NRXN1, ZNF518A, YWHAG, MLLT6, C1D, SNORA52, STARD4, RAD23B, TBCCD1, INHBB, NFIA, SRRD, ZMIZ1,
BMS1, PSMD4, RAB34, OPHN1, SEC14L1, EIF3L, TET1, GK5, ARV1, NR1H3, ANKS3, MIR4664, RSBN1L, ANAPC5, POLR1G, CYTH2, RPRD1B, NAT9, IDH2, IARS1, POLR2H, CZIB, CTSZ, P4HB, SNX29,
FANCA, RNF138, MGAT2, DIP2A, AQP3, PNMA2, CSTF3, MED18, ZFP91-CNTF, NECAP2, CSDE1, ASXL1, SLC25A25, ECE2, SDCCAG8, BRF2, MYBPHL, ARMC7, FAM3C, SNORD25, CPEB4, RALGAPA2, NOP58, SGIP1, MRPS24,
LOC81691, SERPINI1, PSMG1, GNG5, EIF4A2, TMEM37, HBA1, CCT6A, INSR, SACK1H, GPHRB, TPI1P2, DCBLD1, CLDND1, OPA1, ZNF740, SLC20A2, CLN6, RFESD, MIR3656, MIOS, FTCD, GSTO1, TRPM4, PDIK1L,
EEF1E1-BLOC1S5, SCHIP1, TMED5, PRR14L, ATF6B, MICU1, HNMT, FANCL, CCDC116, ASCC3, FDX1, EXOC5, ACP2, TMEM86A, SF3A2, NPLOC4, PHYHIPL, HACL2, PCDH1, C10orf95, TRIM5, CIT, RAB10, SEZ6, TMEM14B,
MAD1L1, ARMC10, XKR7, NMNAT1, CSNK1G3, SLC7A5P2, KIF23, SLC16A6, PVT1, THAP8, KATNBL1, SPAG9, H2BC15, MRPL36, DGCR6, CREBL2, PPP2R3C, BRINP1, GLTP, CASKIN2, SP2, CDC25B, MIR4472-2, UTP4, LOC100131564,
DDX46, KTI12, NOL9, NMU, MIR3153, CDC42EP2, SPAG8, VEGFA, MPND, APEH, RBM43, SLC25A28, TRMT10C, RNF19B, HSPA1L, GSDMD, FRS2, EEF1AKMT1, ERI2, IKZF5, SLC25A5-AS1, TXNIP, TAF5L, GJA10, ZNF816-ZNF321P,
MCMBP, PCMT1, MYL4, MRPL50, PHLDA2, RIC1, MIR3175, ZNF721, RIMOC1, RPPH1, RNPEP, FEM1A, PLEKHF1, PDIA4, GPBP1L1, H2BC7, ZNF687, CLDN12, FASTKD5, ALKBH2, BAIAP2, C11ORF48, SHLD2, MIR1292, MTRF1L,
TBC1D7, CATSPER2P1, HMGCL, SHARPIN, ZNF638, RASL11A, MID1, SNORD43, DTX3L, MTNAP1, TMEM205, RBM12, ZNF260, ARL5B, TMEM33, BCL2L1, GTF2H3, ACTA1, SMCO4, TARS3, YARS1, PRDM10, TMEM230, FAM24A, HBP1,
CLEC10A, ARPC4-TTLL3, MARCHF6, RUSF1, MIR4266, IPO13, PIH1D2, NCAPH2, BKGD, AVPR2, LTBR, CAPN1, PSMD1, FGF5, SURF4, MZT1, BICD2, YPEL3, PPP1R2, MSH4, WWC2, DCUN1D4, CCT8, CCT4, SLC26A10P,
RASAL2, H2AC4, EIF2S3, PHYKPL, RAB22A, SLC6A6, AMACR, ATP6V0A2, VTRNA1-1, MED13, PDCD10, C18ORF21, EGR4, PNRC1, H2BC4, ZNF181, HMGXB3, GMCL1, SMIM14, CRY2, CREB3L4, ASPM, PSMC5, PBK, CTXN2,
PICALM, YWHAE, MTERF2, CEBPG, MIR1181, RMC1, GRSF1, GAS5, SH2D4B, TRIP4, FOSB, UBIAD1, ANKIB1, PXT1, HNRNPUL1, C11orf24, MORN2, MELTF-AS1, RCOR2, ECE1, SLC38A6, PMF1-BGLAP, KAT8, SRSF2, TNRC18,
SPC24, SIKE1, CABP1, TEX30, SIRT2, MBLAC2, SCO1, NANS, SNORD42B, UPF1, PJA2, TXNL1, ACTG1, TSLIG1, CHPT1, SEPHS1, TIPIN, SVOP, RCAN3AS, PRMT5, RAB3GAP2, DNAJB14, RHAG, USP7, EXOSC4,
MANEAL, SHOC2, SBDS, SASS6, SCRT2, SLC39A6, UNC13D, DNER, ARMH1, ANAPC11, ZFP64, ZNF490, TMEM9B, CPEB3, ATP13A1, TLCD4-RWDD3, OR52A5, STK38, EFCAB7, AFG3L2, OOEP, SLC50A1, REEP3, BTF3L4, MIR648,
VRTN, FECH, LRRC14, PPAN, PUS1, ZKSCAN1, PLAAT3, POLR3G, PPP4R3B, MIR3128, PHOSPHO2, SMIM13, CRB2, TMEM50A, ROR2, SND1, PRELID2, LRRC57, LOC143666, APLP1, ZFAS1, ZNRF3, NUSAP1, CLSPN, CARF,
LOC728752, RABGGTA, YIPF4, IFT140, THRB, THG1L, TMEM191A, MKKS, CHAF1A, TGFBR1, LENEP, ZNF787, MEF2D, SKP2, MAP4K3, PI4KA, TNFSF12-TNFSF13, RNF157, ACADSB, METTL1, GDI2, CLVS1, TALDO1, SGTA, CHTF8,
PAK4, PIGB, H3C2, RELB, NCAPH, LDHA, PCSK1N, NCOA7, POU3F2, ABHD17B, WASL, NAT14, PEX3, MED8, GHITM, KCNH2, PPIL2, CAMTA1, TES, PIGF, DDX39B, MRPS35, MST1, SBF2, MLKL,
MTF2, CDC37, MPI, LOC100287944, AMHR2, TESMIN, AIMP2, RARRES2, SH2B3, HSPA4L, TATDN1, LOC100289230, NDUFA1, SNAI1, LAMB2, PSAP, LMBR1, STAU1, AGBL5, SUB1, PRKCB, TULP2, STARD3NL, P2RX1, RAB30,
ARID3B, NGRN, CA11, PILRB, PCGF2, FKBP2, PEX1, MEAF6, TRIQK, LOC642236, SEZ6L2, RRAS, DNAI7, WSCD2, LRP8, USP39, RAB3GAP1, CTNNBIP1, IPO9, PUM1, IRAK4, FOXN4, GATAD2B, SNHG7, PTTG1,
CPXM1, HFM1, SNORA78, MIR132, SF3B4, MIR19A, DNAAF19, RBM4B, CD2AP, ZCCHC10, FBXL15, UCP3, RAD54L, COASY, LTN1, ZBTB41, SUSD1, H3C4, TMEM41B, NPPA-AS1, ZNF592, MESP2, SLC7A11, HCFC1R1, GAK,
CT55, RNF125, HM13, YBEY, LAP3, ZNF34, GRIN2A, CCDC18, TOR4A, SRRM3, NLE1, RRM2, CAND1, VWDE, CLTC, COX8A, COQ10A, TBX18, PHKB, SELENOF, HEATR5B, MIR22HG, TFAP4, SLC35F5, DVL3,
HAT1, ARID1A, SLC37A3, BRWD1, LGI4, HIGD2A, GABARAPL1, ALDH16A1, HES1, ATL2, CDC42BPA, UCN, ASB16-AS1, CLASP2, RPS12, RPL26, PNP, RPL41, IMP3, FN3K, RPL23, DACT3, CAPRIN2, HIVEP1, NAP1L4,
NETO2, RFC1, NFIL3, SCLY, TJP1, STEAP1B, RFXANK, MRS2, ABL1, DONSON, ZNF326, GDF9, SNORD54, CLK2, SGK3, PMM1, ANKHD1, CCDC86, SMG7, CEBPB, ALYREF, MAK, RPUSD1, CNTNAP2, MID1IP1,
SHISAL1, TNFRSF21, TRIM4, POLR2L, PRPF40A, C19orf73, CORO2A, BIN3, DTWD1, SNORA67, TEAD2, EIF2S1, RFX1, ZHX1-C8orf76, INTS6L, ENTREP3, CFAP52, PGBD4, PCDHGA6, L3HYPDH, FGF18, ACOX1, THAP7-AS1, CUX1, SERBP1,
ZEB2-AS1, TRMT112, CYP4F29P, RICTOR, FXR1, USP42, LRRC42, METTL6, MAPKAPK5-AS1, ZNF671, MIR3616, ITSN1, C11orf65, ETNK1, SELENOH, DENND2B, CST6, CENPP, KIAA1143, CEP95, MIR4441, TEX10, KIFC3, ZNF274, SPMIP8,
ACCS, NT5DC1, NSMF, YDJC, CAND2, UBL5, CIB1, SSX2IP, ARMC8, SAGE1, HILPDA, NSG2, POFUT1, NUP54, MLLT10, GPD2, SMU1, MKRN1, SNORD12B, MSMB, ELOB, ZNF148, ZC3H3, SLC29A3, LETMD1,
NDUFB7, SERPINC1, RAB7A, PRSS16, RPL3, ITGB1, DMXL1, PLK1, SECISBP2, SELENOT, UCP2, USP22, MEX3D, DNAJC21, HGSNAT, RPN1, PPP1R15B, MCM8, EPS15L1, DIPK2A, NSD3, PCDHA12, AXIN1, ESCO2, SDF4,
DHX38, RAD21-AS1, ZNF10, MMP17, B3GALT6, EGR3, GDF15, ZCCHC3, FOXP1, CLDN7, XPOT, APPBP2, CCDC174, RRP15, RPS19, MRPS21, RAB11B, U2AF1, C3orf80, PDXDC1, LMLN, TMA16, HMGN2, SRRM2, MIRLET7I,
CES2, PHYH, MIR1908, METRN, BCLAF1, CDKN2C, STYK1, ERP44, INO80E, PRMT2IP, SAMTOR, EBPL, ZC3H10, SKA2, ISY1-RAB43, CLUH, SH3BGRL3, MRPL16, CMTM4, DSN1, R3HCC1L, NMD3, CMKLR1, ATP5MC1, PPT1,
CFAP299, OR10A4, FKBP8, LAMP1, UBR4, PIGU, TMEM203, ADAR, SNX33, ALKBH1, ITGAV, STKLD1, ID3, C19orf48P, PAPOLG, TMEM250, MYL12B, PAFAH1B3, SHROOM1, KDM3A, ZNF503-AS1, FAM78A, DLAT, STMN2, ZSCAN22,
DALRD3, SEC16A, ZNF652, IL6R, ZBED8, CAV2, MRPL46, RAD54B, PLAUR, MTRR, ALG3, GYPB, RFX2, PARP1, MIR17, VSTM2A, SLC4A2, NUDT1, NIP7, REPS1, THOC1, APOC1, TNFRSF8, RPL31, SRD5A1,
CPNE8, ZDHHC5, PDZD2, UBE2S, MIR4258, MGAT5B, ENOPH1, IL18BP, ARL1, POLR3B, STRN3, FGD2, GNPNAT1, B3GALNT2, CUL1, LBX2, TMX1, FAM241B, CLIP2, MSL2, BEGAIN, BFAR, RBM18, NFKBIE, GTF2I,
LIMD2, CTC1, FSTL5, HTRA2, TIMM8B, CBX3, BSG, ORC3, ZBED6, ANXA7, IRGQ, FAM138D, TNFSF9, DMAP1, ZFP62, IFT70B, RPL13AP5, CASP10, MRPS2, INTS1, GSK3B, RWDD2B, WDFY3-AS2, MRGPRE, IMMP2L,
ZBTB5, ESR2, ANKS1A, DENND6A, H2AC11, SLC46A3, SQSTM1, CPEB1, ALG2, GADD45B, MITD1, UBOX5, H3-3B, USP31, IGHMBP2, MDM2, PRMT2, CPSF1, WDR75, PIGY, IL17D, P4HA3, SDE2, DRG2, PPP1CA,
METTL25, TCTN1, BABAM2, UBE4B, SCYL1, AFG3L1P, HUS1, NPTXR, APBB1, FSAF1, CCDC148, TMEM242, CASP2, GTF2A1, TPX2, ARID3A, RPS26, TTC33, FKTN, CACNB3, ESYT2, ABCC4, ACOT7, DHRS3, AFMID,
UBE2V2, LASP1, HTR5A, UQCR10, SLC43A1, TFCP2, GPR6, UGGT1, VRK2, MATCAP2, RGL2, MYC, BCL2L13, ARHGAP1, CCDC167, FAM120AOS, CTBS, MIR4426, ATG5, NDUFB1, CACNA1B, ALKBH6, ZNHIT1, HARS2, SETD9,
NPC1, SLC16A13, FNIP1, PPP5C, ZKSCAN8, LOC641746, RIF1, STOML2, YIPF6, DOLK, CPNE9, MGST3, DDX28, RPH3A, ZNF579, ETNK2, MIR3155A, ANAPC2, PTPRN, PEX5L, RBBP7, BUD31, APIP, CIAPIN1, TMEM229A,
RBM7, TAF9, DRAM1, ULK1, MCCC2, WARS2, SLC40A1, PSD4, CPZ, MEAK7, GPCPD1, MED25, CFL1, H2BC8, VPS11, C2CD4A, PKM, TTLL11, PGBD2, TSPAN17, OS9, SUPT16H, SLC35A2, PRKAB2, XIAP,
LARGE2, WNK4, ADAMTSL4, FSCN1, HEPH, LUZP6, USP20, ABCD4, NUDT13, GNB4, THBD, TXNRD2, TRADD, POLR3D, FCRLB, SPECC1L, BIRC6, SLC2A3, ANLN, NARS1, VEZT, VASP, SNORD15A, SIN3A, RANBP9,
USP48, SAT1, TRIM72, ESYT1, DHPS, STEAP1, CNOT6L, PPP2R1A, KIF16B, SMAD3, FOS, MAP3K7, CCDC107, PAN3-AS1, ZNF397, SERPINB1, HSPE1, TRAK2, CCNC, MIR4659A, FRG1BP, LOC150776, ADAM6, ICAM4, PITHD1,
PRKAR1A, INSM2, CHUK, PAK1IP1, SEPTIN9, ATP5F1E, NPHP4, FEM1B, PHF20, ZSWIM7, NUP35, SNORD51, HBA2, SNHG15, RGS19, NEU1, LOC100507346, GPR158, HCN2, MPC1, WFDC3, CAPN15, SPN, SIK1, MAT2A,
MED20, TRIM14, MOB2, ZFAND1, IQUB, CIRBP, NACC1, LRRC41, PTPDC1, PAX5, CMTM6, POM121C, EEF1E1, SLC5A11, TMEM183BP, CUL7, LYPLAL1, LOC145783, ERAP1, LUC7L, RTN2, LOC100507634, DNAJC16, ADGRL1, NRARP,
FKBP5, EPAS1, DUS3L, CEP44, NSUN6, RPS23, RIOK1, TENT4A, CYP20A1, RNF167, PIGZ, ESRRA, SS18L1, BORCS7-ASMT, COQ8B, BEX4, SNX6, NOL7, GNB1, SRFBP1, RLF, ASB1, RILP, NFE2, PRMT3,
MIR4803, OR1E2, STMN1, MIR1282, MIR4792, ACTR5, XYLT2, SEC63, PPP2R2A, BLCAP, UPF3B, ATP11B, ELAPOR2, LRR1, CCZ1, BAZ2B, SNX5, PTK2B, CCDC92, TMEM145, LOC100272217, NKIRAS2, VTRNA1-2, MRPL47, SHC1,
RPS8, UNC13A, C5orf15, PTPN18, RPS6KA3, PARD6B, UAP1, SNORD77, LOC200726, SLC39A1, FIMP1, TRUB2, MAPK8IP1, UBXN2A, CPSF2, SF3A3, HEXA, XKR4, TIMM17A, SNORD44, STAG1, GRM4, OR52A1, ZFPL1, RNF166
